GO term: intestinal epithelial cell development
Species: Sus scrofa
Database: Gene Ontology annotations
Description: The process whose specific outcome is the progression of a columnar/cuboidal epithelial cell of the intestine over time, from its formation to the mature structure.
Identifier: GO:0060576
Parent terms: is a columnar/cuboidal epithelial cell development; part of intestinal epithelial cell differentiation
Aspect: biological process
Evidence codes: IEA electronic annotation

Genes annotated directly (3):
- IL6ST (interleukin 6 cytokine family signal transducer): involved in, IEA
- YAP1 (Yes1 associated transcriptional regulator): involved in, IEA
- SRC (SRC proto-oncogene, non-receptor tyrosine kinase): involved in, IEA
